Compound: GRISEOFULVIN
Species: Homo sapiens
Database: Probes & Drugs

Targets (16):
- ALDH1A1 (aldehyde dehydrogenase 1 family member A1): biochemical pActivity 4.42
- SLC22A1 (solute carrier family 22 member 1): cellular pActivity 5.14
- TERG_02189: inhibitor; drug target
- CYP3A4 (cytochrome P450 family 3 subfamily A member 4): biochemical pActivity 4.8
- KDM4E (lysine demethylase 4E): biochemical pActivity 4.6
- NR1I2 (nuclear receptor subfamily 1 group I member 2): biochemical pActivity 4.92
- TERG_07904: inhibitor; drug target
- KRT12 (keratin 12): other
- CYP51A1 (cytochrome P450 family 51 subfamily A member 1): cellular pActivity 4.3
- HIF1A (hypoxia inducible factor 1 subunit alpha): biochemical pActivity 5.4
- HPGD (15-hydroxyprostaglandin dehydrogenase): biochemical pActivity 4.5
- PDE3A (phosphodiesterase 3A): biochemical pActivity 5.35
- HTT (huntingtin): biochemical pActivity 4.95
- TERG_07773: inhibitor; drug target
- TSHR (thyroid stimulating hormone receptor): biochemical pActivity 5.1
- HSD17B10 (hydroxysteroid 17-beta dehydrogenase 10): biochemical pActivity 4.6
